# LRP5

Organism: Homo sapiens
Source: Enrichr library BioPlex 2017
Set type: proteins that physically interact with the named protein or belong to its complex
Resource: http://bioplex.hms.harvard.edu/

Genes (30):
B3GALT2, LIPH, TGIF2LY, SERPINA12, SOST, FAM3B, BRINP3, NXPH2, ETV6, DKKL1, POMK, TAFAZZIN, FCGRT, ST8SIA4, CHST9, PARP16, PODN, CSNK1A1, CLPSL1, ODAPH, SCGB1D1, DKK4, ADAM33, MGAT4C, F9,
DKK1, SUSD4, PRSS37, LRRC4C, RASD2
